PD082165
Homo sapiens, Probes & Drugs

Targets (4):
- AURKA (aurora kinase A): biochemical pActivity 6.27
- CDK2 (cyclin dependent kinase 2): biochemical pActivity 6.5
- GSK3B (glycogen synthase kinase 3 beta): biochemical pActivity 6.35
- MAPK1 (mitogen-activated protein kinase 1): biochemical pActivity 8.3
